iModulon: Nac
Organism: Escherichia coli K-12
Source: iModulonDB, PRECISE 278
Method: independent component analysis of RNA-seq profiles; genes with weights of opposite sign move in opposite directions
Regulator: Nac
Function: Nitrogen starvation response
Category: Stress Response

Genes (37):
- nac (DNA-binding transcriptional dual regulator Nac): weight +0.414
- yedL (putative acetyltransferase YedL): weight +0.216
- asnA (asparagine synthetase A): weight -0.166
- ydcS (putative ABC transporter periplasmic binding protein/polyhydroxybutyrate synthase): weight +0.153
- ydcT (putative ABC transporter ATP-binding protein YdcT): weight +0.149
- ydcV (putative ABC transporter membrane subunit YdcV): weight +0.128
- ydcU (putative ABC transporter membrane subunit YdcU): weight +0.127
- patD (gamma-aminobutyraldehyde dehydrogenase): weight +0.127
- nanA (N-acetylneuraminate lyase): weight +0.123
- abgR (putative LysR-type DNA-binding transcriptional regulator AbgR): weight +0.119
- guaD (guanine deaminase): weight +0.118
- cycA (D-serine/alanine/glycine:H(+)symporter): weight +0.112
- serA (phosphoglycerate dehydrogenase): weight -0.110
- cynR (DNA-binding transcriptional dual regulator CynR): weight -0.108
- feaR (DNA-binding transcriptional activator FeaR): weight +0.102
- gabP (4-aminobutanoate:H(+) symporter): weight +0.099
- ygiL (putative fimbrial protein YgiL): weight +0.098
- codB (cytosine transporter): weight +0.093
- yhjE (putative transporter YhjE): weight -0.091
- yrhB (putative heat shock chaperone): weight +0.089
- gltB (glutamate synthase subunit GltB): weight -0.087
- gltD (glutamate synthase subunit GltD): weight -0.087
- gabT (4-aminobutyrate aminotransferase GabT): weight +0.086
- ghxQ (guanine/hypoxanthine transporter GhxQ): weight +0.081
- ybeQ (Sel1 repeat-containing protein YbeQ): weight +0.080
- dppB (dipeptide ABC transporter membrane subunit DppB): weight +0.080
- ompF (outer membrane porin F): weight +0.073
- gspC (cryptic type II secretion system protein GspC): weight +0.073
- glaR (DNA-binding transcriptional repressor GlaR): weight +0.072
- dppA (dipeptide ABC transporter periplasmic binding protein): weight +0.071
- gabD (succinate-semialdehyde dehydrogenase (NADP(+)) GabD): weight +0.070
- shiA (shikimate:H(+) symporter): weight -0.069
- dppF (dipeptide ABC transporter ATP binding subunit DppF): weight +0.068
- b4646_2: weight +0.068
- gspE (cryptic type II secretion system ATPase GspE): weight +0.065
- dppD (dipeptide ABC transporter ATP binding subunit DppD): weight +0.065
- yieE (putative phosphopantetheinyl transferase): weight +0.065
